# kdm5b

Organism: Homo sapiens
Source: Harmonizome dataset GeneRIF Biological Term Annotations
Set type: biological term
Association: gene-biological term associations from literature-supported statements describing functions of genes
Measurement: association by literature curation

lysine (K)-specific demethylase 5B.  (NCBI Entrez Gene Database, 10765)

Genes (8):
E2F2, CDKN1A, KMT2D, KDM5B, E2F1, TFAP2C, RB1, KMT2C
